Disease: epidermolysis bullosa
Species: Rattus norvegicus
Database: Alliance of Genome Resources disease annotations
Description: A vesiculobullous skin disease that is characterized by formation of blisters with only minor skin trauma, which can cause widespread wounds, dehydration, electrolyte abnormalities, and severe infection, frequently develops_from mutations in connective tissue elements, including genes encoding keratin, collagen, and laminin.
Identifier: DOID:2730
Synonyms: acantholysis bullosa
Parent terms: is a vesiculobullous skin disease; is a Skin Abnormalities; is a Genetic Skin Diseases
Child terms with annotated genes: Kindler syndrome (3); junctional epidermolysis bullosa (7); epidermolysis bullosa simplex (8); epidermolysis bullosa dystrophica (5)
Evidence codes: IEA electronic annotation

Associated genes (1):
- Dsp (desmoplakin): implicated via orthology, IEA based on DSP (Hsa)

Further genes annotated to more specific terms (23):
- Cd151 (CD151 molecule (Raph blood group))
- Col17a1 (collagen type XVII alpha 1 chain)
- Col7a1 (collagen type VII alpha 1 chain)
- Dst (dystonin)
- Exph5 (exophilin 5)
- Fermt1 (FERM domain containing kindlin 1)
- Fermt2 (FERM domain containing kindlin 2)
- Fermt3 (FERM domain containing kindlin 3)
- Grip1 (glutamate receptor interacting protein 1)
- Igfbp3 (insulin-like growth factor binding protein 3)
- Itga3 (integrin subunit alpha 3)
- Itga6 (integrin subunit alpha 6)
- Itgb4 (integrin subunit beta 4)
- Klhl24 (kelch-like family member 24)
- Krt14 (keratin 14)
- Krt5 (keratin 5)
- Lama3 (laminin subunit alpha 3)
- Lamb3 (laminin subunit beta 3)
- Lamc2 (laminin subunit gamma 2)
- Mmp1 (matrix metallopeptidase 1)
- Mmp1b (matrix metallopeptidase 1b (interstitial collagenase))
- Mmp9 (matrix metallopeptidase 9)
- Plec (plectin)
